Organism: Bos taurus
Source: Gene Ontology annotations
Aspect: biological process
Evidence codes: ISS sequence or structural similarity

Genes annotated directly (1):
- MST1 (macrophage stimulating 1): involved in, ISS

Further genes annotated to more specific terms (1):
- RAPGEF2 (Rap guanine nucleotide exchange factor 2)

GO term: regulation of cAMP-dependent protein kinase activity
Any process that modulates the frequency, rate or extent of cAMP-dependent protein kinase activity.
Identifier: GO:2000479
Synonyms: regulation of 3',5' cAMP-dependent protein kinase activity; regulation of 3',5'-cAMP-dependent protein kinase activity; regulation of adenosine 3',5'-cyclophosphate-dependent protein kinase activity; regulation of ATP:protein phosphotransferase (cAMP-dependent) activity; regulation of cAMP-dependent protein kinase, intrinsic catalyst activity; regulation of cyclic AMP-dependent protein kinase activity
Parent terms: is a regulation of protein serine/threonine kinase activity
Child terms with annotated genes: positive regulation of cAMP-dependent protein kinase activity (1)
